ATP-dependent DNA/DNA annealing activity (GO:0036310)
Homo sapiens, miEAA, GO Annotations indirect mature

microRNAs (142):
- hsa-miR-30d-5p
- hsa-miR-4795-5p
- hsa-miR-4697-3p
- hsa-miR-151a-5p
- hsa-miR-4276
- hsa-miR-1285-3p
- hsa-miR-2110
- hsa-miR-6766-5p
- hsa-miR-200a-3p
- hsa-miR-1972
- hsa-miR-1207-5p
- hsa-miR-19b-3p
- hsa-miR-663a
- hsa-miR-193b-5p
- hsa-miR-7150
- hsa-miR-10b-5p
- hsa-miR-638
- hsa-miR-1-3p
- hsa-miR-150-3p
- hsa-miR-518c-3p
- hsa-miR-1296-3p
- hsa-miR-6880-5p
- hsa-miR-6825-5p
- hsa-miR-937-5p
- hsa-miR-6882-5p
- hsa-miR-106b-5p
- hsa-miR-26a-1-3p
- hsa-miR-4725-3p
- hsa-miR-9-5p
- hsa-miR-1228-3p
- hsa-miR-6749-3p
- hsa-miR-92a-1-5p
- hsa-miR-148b-3p
- hsa-miR-4434
- hsa-miR-5587-3p
- hsa-miR-3165
- hsa-miR-513b-3p
- hsa-miR-485-5p
- hsa-miR-1249-5p
- hsa-miR-1264
- hsa-miR-4662a-5p
- hsa-miR-6797-5p
- hsa-miR-30a-5p
- hsa-miR-221-3p
- hsa-miR-375-3p
- hsa-miR-17-5p
- hsa-miR-6785-5p
- hsa-miR-125b-5p
- hsa-miR-605-5p
- hsa-miR-6883-5p
- hsa-miR-4763-3p
- hsa-miR-575
- hsa-miR-150-5p
- hsa-miR-214-3p
- hsa-miR-6780b-5p
- hsa-miR-222-3p
- hsa-miR-28-5p
- hsa-let-7b-5p
- hsa-miR-5003-5p
- hsa-miR-612
- hsa-miR-185-5p
- hsa-miR-660-3p
- hsa-miR-18a-5p
- hsa-miR-4682
- hsa-miR-4644
- hsa-miR-3170
- hsa-miR-194-3p
- hsa-miR-30b-5p
- hsa-miR-5193
- hsa-miR-3529-3p
- hsa-miR-149-3p
- hsa-miR-6722-3p
- hsa-miR-27a-3p
- hsa-miR-6756-5p
- hsa-miR-4728-5p
- hsa-miR-4736
- hsa-miR-16-5p
- hsa-miR-106a-5p
- hsa-miR-6778-5p
- hsa-miR-4271
- hsa-miR-20a-5p
- hsa-miR-5197-5p
- hsa-miR-125a-5p
- hsa-miR-504-5p
- hsa-miR-377-3p
- hsa-miR-6890-5p
- hsa-miR-6760-5p
- hsa-miR-454-3p
- hsa-miR-1909-3p
- hsa-miR-214-5p
- hsa-miR-24-3p
- hsa-miR-4510
- hsa-miR-19a-3p
- hsa-miR-4676-5p
- hsa-miR-330-3p
- hsa-miR-4650-5p
- hsa-miR-30e-5p
- hsa-miR-300
- hsa-miR-6752-5p
- hsa-miR-8071
- hsa-miR-608
- hsa-miR-15a-5p
- hsa-miR-4286
- hsa-miR-4531
- hsa-miR-155-3p
- hsa-miR-6751-5p
- hsa-miR-5693
- hsa-miR-25-3p
- hsa-miR-26b-5p
- hsa-miR-6130
- hsa-miR-28-3p
- hsa-miR-125b-1-3p
- hsa-miR-8085
- hsa-miR-4651
- hsa-miR-6803-5p
- hsa-miR-1247-3p
- hsa-miR-5196-3p
- hsa-miR-4306
- hsa-miR-30c-5p
- hsa-miR-324-5p
- hsa-miR-491-5p
- hsa-miR-6127
- hsa-miR-6835-5p
- hsa-miR-1225-3p
- hsa-miR-6855-5p
- hsa-miR-505-5p
- hsa-miR-1233-5p
- hsa-miR-92a-2-5p
- hsa-miR-34a-5p
- hsa-miR-5702
- hsa-miR-6129
- hsa-miR-5703
- hsa-miR-6858-3p
- hsa-miR-3065-5p
- hsa-miR-223-3p
- hsa-miR-296-3p
- hsa-miR-6133
- hsa-miR-6731-5p
- hsa-miR-6842-5p
- hsa-miR-7110-5p
- hsa-miR-4516
- hsa-miR-622
